vnd (ventral nervous system defective)
Drosophila melanogaster, TFLink, small-scale evidence

Targets (1):
- ind (intermediate neuroblasts defective): DNase I footprinting,inferred by curator [ORegAnno,REDfly]; PMID 9832510, 26578589, 20965965; DNase I footprinting,inferred by curator [ORegAnno,REDfly]; PMID 9832510, 26578589, 20965965
